Organism: Mus musculus
Source: miEAA, GO Annotations indirect mature

microRNAs (32):
- mmu-miR-1195
- mmu-miR-1199-5p
- mmu-miR-125a-3p
- mmu-miR-136-5p
- mmu-miR-1958
- mmu-miR-26a-5p
- mmu-miR-291a-3p
- mmu-miR-294-3p
- mmu-miR-295-3p
- mmu-miR-297a-5p
- mmu-miR-298-5p
- mmu-miR-302a-3p
- mmu-miR-302b-3p
- mmu-miR-302c-3p
- mmu-miR-302d-3p
- mmu-miR-3089-5p
- mmu-miR-30e-5p
- mmu-miR-3102-5p
- mmu-miR-323-5p
- mmu-miR-324-3p
- mmu-miR-343
- mmu-miR-3473c
- mmu-miR-34b-5p
- mmu-miR-5101
- mmu-miR-669c-5p
- mmu-miR-669o-5p
- mmu-miR-692
- mmu-miR-709
- mmu-miR-743a-3p
- mmu-miR-743b-3p
- mmu-miR-759
- mmu-miR-7b-5p

microRNA set: polypeptide N-acetylgalactosaminyltransferase activity (GO:0004653)
